# visceral heterotaxy 7

Organism: Rattus norvegicus
Source: Rat Genome Database disease ontology annotations
Evidence codes: ISO sequence orthology

A visceral heterotaxy that is characterized by complex congenital heart malformations and/or situs inversus and caused by defects in the normal left-right asymmetric positioning of internal organs and that has material basis in homozygous or compound heterozygous mutation in the MMP21 gene on chromosome 10q26.

Genes annotated directly (1):
- Mmp21 (matrix metallopeptidase 21): ISO from OMIM; ISO from ClinVar PMID:24033266

Identifier: DOID:0051021
Synonyms: HTX7; Visceral Heterotaxy 7, Autosomal
Parent terms: is a autosomal recessive disease; is a Visceroatrial Heterotaxy, Autosomal Recessive
